REEP6
Homo sapiens, Enrichr library BioPlex 2017

Set type: proteins that physically interact with the named protein or belong to its complex
Resource: http://bioplex.hms.harvard.edu/

Genes (16):
ADGRG5, CDS1, CLEC5A, FPR2, IL2RG, IPPK, KLRF1, LPAR1, PLP1, REEP5, S1PR2, SYPL2, TMEM128, TMEM185A, TSPAN2, VIPR1
